RUSC1-AS1 (Homo sapiens): relations recorded in curated interaction databases

RUSC1-AS1 interacts with ATXN3 (IntAct) [PMID 32814053]; CASP6 (IntAct) [PMID 32814053]; CCK (IntAct) [PMID 32814053]; CHAT (IntAct) [PMID 32814053]; CYCS (IntAct) [PMID 32814053]; FGFR3 (IntAct) [PMID 32814053]; GRN (IntAct) [PMID 32814053]; GSN (IntAct) [PMID 32814053]; HMOX2 (IntAct) [PMID 32814053]; HNRNPH1 (BioGRID) [PMID 26760575]; HSPB1 (IntAct) [PMID 32814053]; HTT (IntAct) [PMID 32814053]; KIF1B (IntAct) [PMID 32814053]; LAMP2 (IntAct) [PMID 32814053]; PSMA3 (IntAct/BioGRID) [PMID 25416956]; RAN (IntAct) [PMID 32814053]; RNF11 (IntAct) [PMID 32814053]; TRIM55 (IntAct/BioGRID) [PMID 31391242]; TRIM63 (IntAct/BioGRID) [PMID 31391242]; WDR5 (BioGRID) [PMID 25416956]; WFS1 (IntAct) [PMID 32814053].